15284076-Figure1
Homo sapiens, Harmonizome dataset GeneSigDB Published Gene Signatures

Study: PMID:15284076
Link: http://genesigdb.org/genesigdb/signaturedetail.jsp?signatureId=15284076-Figure1
Set type: PubMedID
Association: gene-PubMedID associations by PubMedID of publication reporting gene signature
Measurement: association by data aggregation

Genes (120):
AARS1, ACP2, ACVRL1, ACY1, AGTR1, ALCAM, ALDH4A1, ALDH5A1, AOX1, ARPC1B, ARPC2, ARSD, ATP5F1A, ATP5F1D, ATP5PF, BAD, BECN1, BRPF1, CANX, CD74, CDK4, CLTC, COL5A1, COPS5, COX5A,
COX6C, COXFA4, DBI, DHODH, DLD, DSTN, EBNA1BP2, EFNB1, EIF2S2, ETFA, FHL1, FKBP1A, FKBP2, GARS1, GCDH, GOT2, GTF3A, GYPC, GYS1, H2AZ1, HDGF, HK1, HLA-DMA, IFNGR1, IL2RG,
IMPDH2, IQGAP1, IRAK1, ITPK1, LAMA2, LBR, LDHB, LGALS2, LGALS9, LRPPRC, MAP3K3, MAP4, MARK3, MDH1, MYLK, MYO1C, NAB1, NDUFV2, NEDD8, NFIB, NUCB1, NUP88, PDAP1, PDHA1, PEPD,
PGAM1, PGC, PLCB2, PMP22, POLB, POLD2, PON2, PRDX3, PSMA1, PSMC1, PSMC3, PSMD1, PSMD4, PTDSS1, PTPRJ, PWP1, RAB5C, RABGGTB, RAC1, RB1, RPL17, RPL21, RPS24, SARS1, SDHC,
SET, SLC25A10, SLC25A5, SMARCD2, SMS, SNRPB2, SPARC, SPARCL1, SRP9, SSBP1, SSRP1, STAB1, TCF4, TCOF1, THRA, TIGD1, UMPS, USP13, VBP1, VDR
